PD181043
Homo sapiens, Probes & Drugs

Targets (7):
- CYP2A6 (cytochrome P450 family 2 subfamily A member 6): biochemical pActivity 6.78; cellular pActivity 7.05
- CYP2B6 (cytochrome P450 family 2 subfamily B member 6): biochemical pActivity 4.08
- CYP2C19 (cytochrome P450 family 2 subfamily C member 19): biochemical pActivity 4.89
- CYP2C9 (cytochrome P450 family 2 subfamily C member 9): biochemical pActivity 5.92
- CYP2D6 (cytochrome P450 family 2 subfamily D member 6 (gene/pseudogene)): biochemical pActivity 4.22
- CYP2E1 (cytochrome P450 family 2 subfamily E member 1): biochemical pActivity 4.98
- CYP3A4 (cytochrome P450 family 3 subfamily A member 4): biochemical pActivity 4.82
